GABRA3 (Homo sapiens): relations recorded in MSigDB transcription factor motif sets

GABRA3 has its expression controlled by CEBPB; CEBPD; ESRRA; GATA1; MAF; MAZ; MYOD1; REPIN1; SF1; TCF3; ZBTB14; ZEB1; ZIC3.